# regulation of cell shape

Organism: Gallus gallus
Source: Gene Ontology annotations
Aspect: biological process
Evidence codes: IBA biological aspect of ancestor; IEA electronic annotation; ISS sequence or structural similarity

Any process that modulates the surface configuration of a cell.

Genes annotated directly (7):
- ERMN (ermin): involved in, IEA; IBA
- ANXA1 (annexin A1): involved in, IEA; ISS
- FYN (FYN proto-oncogene, Src family tyrosine kinase): involved in, ISS
- VIL1 (villin 1): involved in, IEA; ISS
- BVES (blood vessel epicardial substance): involved in, IEA; ISS
- PALM (paralemmin): involved in, IEA; ISS; ISS PMID:9813098
- P2RY1 (purinergic receptor P2Y1): involved in, ISS

Genes annotated directly: involved in, IBA; IEA (8):
- CDC42EP1 (CDC42 effector protein 1)
- CDC42EP2 (CDC42 effector protein 2)
- CDC42EP4 (CDC42 effector protein 4)
- EZR (ezrin)
- MSN (moesin)
- MYO10 (myosin X)
- PLXNB2 (plexin B2)
- PLXNB3 (plexin B3)

Genes annotated directly: involved in, IEA (22):
ARHGAP18, COCH, CRK, CSF1R, DLG1, DMTN, DNMBP, FES, FGR, HCK, HEXB, KDR, KIT, MKLN1, PALM2AKAP2, PALMD, PTK2B, SEMA3E, SEMA4D, SLC9A3R1, SYNE3, TBCCD1

Genes annotated directly: involved in, IBA (12):
RAC2, RHOBTB1, NF2, RDX, PLXND1, CDC42EP3, LOC107056274, NF2L, C15orf62, MYH10, RAC1, RHOG2

Further genes annotated to more specific terms (3):
PARVA, PARVB, PARVG

Identifier: GO:0008360
Parent terms: is a regulation of cell morphogenesis; is a regulation of biological quality
Child terms with annotated genes: establishment or maintenance of cell polarity regulating cell shape (3)
